# propofol

Organism: Homo sapiens
Source: DSigDB
Evidence: text mining of abstracts

Genes named with it (73):
- REG3A (regenerating family member 3 alpha): PMID 23503915, 20607266, 21786528, 20735801, 21987566
- IL2 (interleukin 2): PMID 25063071, 23799521, 23960033, 21385989, 21385989, 22824921
- SGCD (sarcoglycan delta): PMID 21253373, 24638353, 24638643, 24638739, 24638646, 24638706
- ECT (centralopathic epilepsy): PMID 23310938, 20304502, 21991737, 24997813, 23359338
- IGLL2P (immunoglobulin lambda like polypeptide 2, pseudogene): PMID 21716963, 22258771, 22379564, 22385247, 24219821, 22511481
- NLN (neurolysin): PMID 24055297, 21456902, 22036875, 24904312, 22490737
- MPO (myeloperoxidase): PMID 19941153, 20066623, 21719546, 24610527, 19678850, 21150855
- TNF (tumor necrosis factor): PMID 24941841, 20864551, 19764911, 19764911, 22158109, 22870360
- SLC6A3 (solute carrier family 6 member 3): PMID 21451217, 20597506, 20385571, 22104494, 22516915, 22796773
- POMC (proopiomelanocortin): PMID 21812530, 22973178, 22080238, 20084599, 24517057, 21685487
- APP (amyloid beta precursor protein): PMID 22069482, 24725331, 22901676, 23644056, 22334036
- SHBG (sex hormone binding globulin): PMID 20683335, 22552386, 21957613, 22972566, 24083001, 21490816
- HBB (hemoglobin subunit beta): PMID 23013502, 19816204, 23910627, 21214710, 23850462, 20230561
- DLD (dihydrolipoamide dehydrogenase): PMID 22580527, 23088185, 23863230, 23115685, 20039079
- CYGB (cytoglobin): PMID 21971440, 21826053, 21107310, 23152403, 21332315, 23640947
- PLXNA3 (plexin A3): PMID 20299348, 22274735, 22831891, 21414079, 21623389, 24363842
- IRF6 (interferon regulatory factor 6): PMID 22721620, 23899524, 23040781, 20601223, 23554654, 22360610
- IL10 (interleukin 10): PMID 25063071, 21651869, 22588329, 21138901, 21301891, 23799521
- CASP9 (caspase 9): PMID 23319430, 23443133, 22360610, 24643139, 21786383, 21729921
- CYREN (cell cycle regulator of NHEJ): PMID 21448962, 23984586, 23649207, 23526799, 24814202, 20116842
- TPSD1 (tryptase delta 1): PMID 21189862, 24228463, 21347740, 24878149, 22791846
- ALB (albumin): PMID 21630018, 23194432, 24701585, 22110498, 22900668, 24527444
- POLD4 (DNA polymerase delta 4, accessory subunit): PMID 24020123, 23899524, 22164217, 21610570, 20888181, 22929667
- CFB (complement factor B): PMID 20404622, 19816204, 23039801, 23525901, 24979518, 24296958
- MAPK3 (mitogen-activated protein kinase 3): PMID 21447487, 21666544, 24089228, 23670191, 22953970, 20888181
- SETD2 (SET domain containing 2, histone lysine methyltransferase): PMID 21703615, 21307008, 22011328, 23990224, 20039079
- AGT (angiotensinogen): PMID 22542537, 22644356, 19945846, 21729921, 20032702
- EDN1 (endothelin 1): PMID 24417761, 23988878, 23544308, 20461005, 20032702
- GYPE (glycophorin E (MNS blood group)): PMID 23333907, 22492655, 22492655, 23875253, 20828969, 23562620
- INS (insulin): PMID 20392591, 25030850, 24814617, 20888671, 21602751, 21056586
- ATP8A2 (ATPase phospholipid transporting 8A2): PMID 21265107, 22313063, 21261577, 21056586, 22415082, 22664778
- AURKB (aurora kinase B): PMID 23564155, 21389746, 24725331, 23465551, 21315692, 19687739
- EPHB2 (EPH receptor B2): PMID 24045785, 23569422, 20637119, 21447487, 21666544, 24089228
- VIPR1 (vasoactive intestinal peptide receptor 1): PMID 19861357, 23219572, 23803230, 21600128, 23512864, 21863679
- TYRP1 (tyrosinase related protein 1): PMID 24516566, 22861074, 22367221, 22367221, 22367221, 21831053
- NUCKS1 (nuclear casein kinase and cyclin dependent kinase substrate 1): PMID 20587537, 22166950, 22273803, 23400975, 23471754, 22967972
- ISYNA1 (inositol-3-phosphate synthase 1): PMID 20709457, 23333814, 23500137, 23498343, 24487735, 21408125
- CASP3 (caspase 3): PMID 23001052, 21975816, 22883038, 24961766, 23519370, 20714114
- LDHA (lactate dehydrogenase A): PMID 23001052, 23497233, 23168206, 21464698, 23840962, 22587924
- SGSM3 (small G protein signaling modulator 3): PMID 20861421, 23314499, 21748205, 23095710, 21097434, 24083001
- SLC26A1 (solute carrier family 26 member 1): PMID 24669282, 24244442, 20382756, 20382756, 23640947
- ARSA (arylsulfatase A): PMID 20483101, 21518104, 24095889, 24738800, 21964767, 20486747
- IDE (insulin degrading enzyme): PMID 23320277, 23743186, 23743186, 22588329, 22334036, 23673104
- RHO (rhodopsin): PMID 19199497, 21071744, 23033071, 22200766, 21519880, 23162406
- TLR4 (toll like receptor 4): PMID 19764911, 19764911, 23040781, 23040781, 23684133, 23684133
- F9 (coagulation factor IX): PMID 22111361, 22590944, 20601223, 22474550, 24724442
- TRAPPC9 (trafficking protein particle complex subunit 9): PMID 20437820, 23148296, 20452333, 22900668, 25077361, 20599400
- SLC25A20 (solute carrier family 25 member 20): PMID 22883038, 24333173, 24384439, 21173083, 21556843, 20684291
- FEZF1 (FEZ family zinc finger 1): PMID 22333548, 23075763, 21786528, 22111361, 22263407, 21510061
- HSD17B4 (hydroxysteroid 17-beta dehydrogenase 4): PMID 22552386, 24083001, 21490816, 20643885, 23173425, 22793964
- MMP9 (matrix metallopeptidase 9): PMID 24025764, 24025764, 23742776, 23899524, 23155249, 22011328
- HMOX1 (heme oxygenase 1): PMID 21481317, 21481317, 23519372, 23519372, 23569422, 24669282
- CYCS (cytochrome c, somatic): PMID 22923370, 23684363, 21868138, 23443133, 22415082, 21786383
- PR@: PMID 20077774, 20169954, 22126894, 24624271, 21982167, 23834410
- UGT2B7 (UDP glucuronosyltransferase family 2 member B7): PMID 23562620, 24400440, 23527766, 20008037, 22238289, 22275465
- GPX1 (glutathione peroxidase 1): PMID 24979561, 22261093, 20442581, 24734078, 20080244, 19678850
- SLC7A1 (solute carrier family 7 member 1): PMID 20568413, 24979561, 20486841, 23088185, 22261093, 20845670
- IL6 (interleukin 6): PMID 24941841, 23775574, 22777067, 21651869, 21638037, 23793449
- S100A1 (S100 calcium binding protein A1): PMID 23775574, 22222469, 24932894, 22735776, 21857497, 23725684
- ICAM1 (intercellular adhesion molecule 1): PMID 23960033, 21824173, 24732179, 21385989, 21385989, 21150855
- PGP (phosphoglycolate phosphatase): PMID 24899612, 23198039, 22579810, 20498778, 22334036
- BCL2 (BCL2 apoptosis regulator): PMID 20821058, 21783180, 23353162, 22516481, 22509406, 21307008
- ABCA1 (ATP binding cassette subfamily A member 1): PMID 21910035, 23899524, 23569422, 22953970, 20888181, 23262985
- CYP2B6 (cytochrome P450 family 2 subfamily B member 6): PMID 24153159, 24153159, 23527701, 21869535, 20599831, 20599831
- TAOK1 (TAO kinase 1): PMID 24899612, 21666544, 24610527, 25105067, 21408125, 24365462
- IGLL3P (immunoglobulin lambda like polypeptide 3, pseudogene): PMID 21351496, 21490816, 18252029, 23198039, 24510622, 23074122
- BAG3 (BAG cochaperone 3): PMID 20414709, 20533013, 20229757, 20187667, 21988808, 22310192
- CYP2C8 (cytochrome P450 family 2 subfamily C member 8): PMID 21971440, 21971440, 21826053, 23640947, 23640947, 24005963
- FLVCR1 (FLVCR choline and heme transporter 1): PMID 23601257, 24435244, 24565123, 21786524, 21861422, 22949975
- SPRR2A (small proline rich protein 2A): PMID 23716764, 24738799, 20964766, 24749319, 22240615
- GLI2 (GLI family zinc finger 2): PMID 20833560, 22164217, 21610570, 23670191, 20039079
- MMP2 (matrix metallopeptidase 2): PMID 24440777, 24440777, 23155249, 21447487, 23990224, 20888181
- OPTN (optineurin): PMID 23775574, 22110498, 21651869, 23793449, 23321722, 21979104
